GO term: negative regulation of cytoplasmic translation
Species: Xenopus laevis
Database: Gene Ontology annotations
Description: Any process that stops, prevents or reduces the frequency, rate or extent of cytoplasmic translation.
Identifier: GO:2000766
Parent terms: is a negative regulation of translation; is a regulation of cytoplasmic translation
Regulates: negatively regulates cytoplasmic translation
Child terms with annotated genes: cytosolic ribosome hibernation (4)
Aspect: biological process
Evidence codes: ISS sequence or structural similarity

Genes annotated directly: acts upstream of or within, ISS (6):
- cpeb1.L (cytoplasmic polyadenylation element binding protein 1 L homeolog)
- cpeb1.S (cytoplasmic polyadenylation element binding protein 1 S homeolog)
- fmr1.L (fragile X messenger ribonucleoprotein 1 L homeolog)
- fmr1.S (fragile X messenger ribonucleoprotein 1 S homeolog)
- rbm24.L (RNA binding motif protein 24 L homeolog)
- rbm24.S (RNA binding motif protein 24 S homeolog)

Further genes annotated to more specific terms (4):
- dapl1.L (death associated protein like 1 L homeolog)
- dapl1.S (death associated protein like 1 S homeolog)
- habp4.L (hyaluronan binding protein 4 L homeolog)
- habp4.S (hyaluronan binding protein 4 S homeolog)
